Kinase: PDGFRalpha
Species: Homo sapiens
Database: KEA3, NetworKIN library
Content: substrates predicted by NetworKIN

Predicted substrates (67):
DPM1 PIK3CA EPN3 SLC9A1 SRC PIK3R3 KRT20 STAT3 STAT1 CD34 PTCH1 SOS1 MPL FOS SHB FGF10 CBL PIK3C2B PIK3R1 CTNNB1 MBP VIM FIP1L1 STRN PDGFRB
SHC2 SH3GL1 CRKL PDGFD LCP2 KDR EPN1 PIK3R2 TRAF6 EPS15 FLT1 SHC4 PTEN SYP PDGFRA SOS2 ITGA3 CBLC GRB2 CRK CBLB IRS1 EPS8 STAT5A MDM4
KRT5 STAT5B PIK3CG PIK3CD CAV1 EPN2 PIK3CB PLCG2 ANO1 SHC3 ETV6 SDHA ITGAV BCR JAK1 GFAP IDH1
